Organism: Homo sapiens
Source: GenCC gene-disease validity submissions

Genes (1):
- SETD1A (SET domain containing 1A, histone lysine methyltransferase): strong (autosomal dominant, Labcorp Genetics (formerly Invitae)) PMID:26974950 PMID:29463886; strong (autosomal dominant, G2P)

Disease: neurodevelopmental disorder with speech impairment and dysmorphic facies
Identifier: MONDO:0033630
